ACVR1B (activin A receptor type 1B)
Homo sapiens, KEA3, prePPI library

Content: binding partners predicted by PrePPI

Interacting proteins (785):
MAST1, CDK10, FKBP6, DVL3, BMP7, ZBTB7A, GSPT1, PAK3, PKN3, MAPK9, NPM1, PDGFRB, ADD2, EPHA2, IRAK3, HSP90AB1, DRD2, SH3PXD2B, SRC, LAMC1, TAF1, MAPK1, ALK, FGF10, HOXA5,
RYK, MRE11, MAK, MAPK14, ADRB2, RCC1, FURIN, GRK1, TYK2, GNAS, TGFB3, CAMK2B, CUL3, BCL2L1, CHMP1B, EDARADD, PSKH1, RASA1, GSK3A, GRK2, TRIB1, EXTL3, LATS1, ATM, BCL9,
BMP6, GALNT1, AURKA, BCAR1, BRCA1, TGFBR3, CUL5, NOBOX, CAD, OTUB1, CDKN1C, MAFG, CLK1, NTRK3, CACNB3, SLC11A2, BAP1, LSM11, BARX2, KAZN, GPC3, AR, NEK9, TSC22D1, BCL9L,
TSC2, RPS6, UBR2, OS9, NFKBIA, KALRN, GDF15, NEK3, FKBP4, CALCA, VWC2, STK4, HRAS, ITGB1, TGM3, FER, EGFR, CDK11A, APCDD1, CCNE1, ATXN1, JAG1, ENO1, ITPR3, TSSK2,
GIPC1, TAF4, ROR2, TTBK2, MARK2, PSEN1, ABL2, SHC1, PRKACG, YWHAQ, ACIN1, BMP10, NR4A1, KLF10, SIK1, PLK4, SKIL, AIPL1, CAMK2A, ARNT, CCND2, CCNB2, DAB2, HMGB1, ERBB3,
TAL1, PDGFRA, PRKCZ, FKBP1A, CCL5, CCNA2, KRT9, MED12, HIPK3, TAOK3, SRPK2, CISH, RAD50, SPINT2, MAFB, YES1, FGFR2, RIPK2, CSNK1A1, MAP3K5, ESR1, HHEX, IKBKE, ADNP, GPR132,
DEPTOR, TP53, GDF9, NRP1, BAG6, CHEK1, ACVRL1, SUMO2, ARHGEF11, MTOR, YWHAG, APP, TNIK, ING1, CAMKV, CAMKK1, SFN, PRDM4, PIM2, AXIN1, PRKCA, PLK3, MSTN, LFNG, TACR1,
GDF3, PRKACA, COL7A1, KRAS, MYC, PF4, KRT71, AKAP3, SOX2, ETNK2, FOXQ1, TRIB3, IGSF1, PKIA, PDPK1, FES, MAP3K4, IRS2, CDK6, AGGF1, RBPMS, GDF10, ATP7A, FYN, GALNT3,
MAP4K1, TWSG1, CDK9, APC, GLIS3, BMP1, THRA, MDM2, MITF, TNKS2, SOX10, MAPK3, LATS2, SMG5, PRKAA1, SMAD2, PRKCG, PTPN11, AKT1, STAT3, LTBP4, ABTB2, HDAC6, NKX2-6, PLAUR,
PRKCQ, PIK3R1, TRADD, PYGO2, CDC25A, MAPK11, PTK2B, CDKN1A, CSNK1E, VAV3, CCNY, NOTCH4, VAV2, TAB2, MAP3K21, MPZL3, EMX1, LDB1, SRPK1, SEMA3F, CUL4A, MAST3, RAF1, FGFR1, FOS,
CDKN2D, EDA, IKBKB, BAMBI, GLI3, DAPK1, LRRK2, SYK, RRAD, NEDD4L, TGFBR1, ADIPOR1, EPHA8, MAP3K19, FLT1, GDF6, ERBB2, HDAC4, RXRA, BMP2, ROCK1, CUL2, STK38, ABL1, BMPR2,
DBF4, OGFR, PIM1, TSSK1B, CRKL, VAV1, BCAT1, JUN, LIMK2, XIAP, YWHAZ, SPP1, MAP3K3, WNK2, LCK, NLRP12, SMAP1, TERF1, RPS24, ENG, SOCS3, PRKCI, GRAP, CLK3, TTK,
TSNAX, ETS1, SERTAD3, CSNK1G2, CDK5, MAP3K2, PEG10, PLK1, EIF4E, CCDC85B, CLK4, GDF2, PHKG2, BMP4, HIF1A, GRK6, UBE3A, SMAD3, CSNK1D, PRKCE, FGFR4, SP1, NOTCH2, NTRK1, TSPAN17,
KSR2, AMHR2, P4HA2, ROCK2, LYPD6B, SCIN, UBD, LEMD3, BRCA2, CDKN2C, MINK1, SMAD9, GRIN2B, PTGS2, DCUN1D3, SMAD7, SERTAD2, RPS6KA3, MAPK15, PSEN2, CDC34, GUCY2F, CRK, ERN2, SMARCA4,
ACVR1B, SNRK, LAMB3, XCR1, MAPK12, MAPK8IP3, SPTAN1, E2F6, GLRA1, OXSR1, EIF2AK3, GDF11, FNDC3A, YWHAE, PML, PAK2, CAMK2D, MAP2K3, LMTK3, FGFRL1, INSRR, SKI, PPP3CA, NRAS, PLCG2,
SMAD1, CHRNB2, KIT, HMGB2, SQSTM1, SPI1, RELA, ZFYVE9, SMAD4, NBN, SUMO1, MAP3K9, MACF1, NPR1, CDKL3, TNFSF11, CSNK2A1, POLE, IL25, FOXA2, PRDM16, LYN, HBEGF, CDHR2, ACVR1,
STUB1, SNX2, RIPK3, CASP3, ANKRD54, GABPB2, MAP4K5, CDC42BPA, EIF2AK1, SLC34A2, P2RX2, KRT25, STK25, TAOK2, CHD7, ZAP70, AMH, LMTK2, STAT5B, FLT3, CUL1, ITGB2, HOXD13, BMPR1B, SKP2,
PSMD1, CREBBP, INHBA, CCNG1, PRKAR1B, CELSR1, STK11, MARK4, MAP2K1, FOXO3, FLVCR1, ADAM17, MAP3K1, KAT6A, FKBP5, NODAL, ING2, GRB10, RTN4, RPS6KA6, IRAK2, RAX, IGF1R, GPR55, EPHA4,
SOCS2, TERF2, IL5, IL6ST, SIN3A, CITED1, CTNNBIP1, NUAK1, ACVR1C, EPHB4, HINFP, VPS16, EP300, EPHB1, INHBC, GFI1, CDKN2B, GRIN1, MAP3K6, YWHAB, JUP, RHOU, CASP14, CDC50A, LIF,
CDC42, NOTCH1, VRK1, DISC1, NKX2-1, ITK, KRT27, CEBPA, EPB41L5, PRKCD, MMP14, EIF4EBP1, DYRK3, TBK1, ABI1, CAV3, IKBKG, SIRT1, ARAF, ESR2, CRIPTO, NIM1K, MYO3A, THRAP3, SHH,
TNK1, NRIP1, FSTL3, BIRC7, PPP1R9B, TAOK1, CREB1, SUPT6H, RPS14, FST, DVL2, ZFP36, SH2B2, CD8A, NEK2, KHDRBS1, LRRC17, CASP8, HEPACAM, FGFR3, RPS17, LMTK1, KDR, PDGFA, TESC,
ACVR2A, FBXW7, HDAC2, FKBP1B, CCND3, TBX3, PAK4, CEBPB, TRAF2, WNT10A, BMX, GALNT2, IKZF1, AMOT, PCYT1B, DEDD, SLIT1, SNCA, STAT1, TNK2, E2F4, ITGA4, MAP2, ERBB4, IL31RA,
LTBP3, VCAM1, MAPKAPK2, PEX5, SOST, ACVR2B, TEC, PCSK6, YWHAH, NPTN, TGFBR2, SOX18, FOXE1, TGFBRAP1, CDKN1B, ELAVL1, PLK2, ZNF644, NLK, ZEB2, CAV1, NTN1, ELF3, TEK, CAMKK2,
GABPB1, MAP3K13, TSSK6, CYP27B1, DNAJC2, CAMK2G, AKT2, DNM2, INHA, CDK12, CCND1, OBSCN, TRAF6, CDKN2A, MAPK7, GRK5, MAP3K7, ASB1, CITED2, CHUK, DAPK3, IL17F, MAPK6, MNAT1, NCK2,
PKN1, FEM1A, STK3, ONECUT2, RIPK1, CXCL13, CDC37, LAMA5, ZMIZ1, DYRK1A, ITGA8, MED1, NCOR2, PGR, CDK11B, GDF5, ATP2A2, TRIM28, NGFR, PIN1, CSF1, DAPK2, KMT2E, PSKH2, TP73,
TNFRSF19, CRYAB, SMURF1, LHX5, ULK1, SOX9, MAPK10, RYR1, MAP3K10, PPP6C, SOCS1, JAK3, MAST4, ITCH, CCNB1, PRKCB, GSK3B, NASP, EI24, PRKAR2A, BCL6, RET, EPHB2, CAMK1, POLDIP3,
ELK1, MAP3K11, TFAP4, CENPI, NIPBL, RAD23B, JAK2, MEN1, PAK1, PPP2CA, KSR1, SGK1, ERN1, BTF3, MIB1, BCL2, CDK7, UHMK1, TP53TG5, CCNG2, MAST2, TGFB2, MAP3K12, PLS3, IRAK1,
SCEL, NOS1, CA2, ZBTB16, CDK5R1, MLXIPL, ILK, ID4, CDKL2, INHBB, CDK4, APBB1, CDK13, BRAF, HOXC13, RUNX1, ARRB2, PLXNA3, NCK1, CER1, BMPER, CDK2, SBK1, SNAI1, PKDCC,
NPAT, NRCAM, GRHL3, EIF2B5, JAK1, FGF7, PPARD, GNB1, CCL2, GAB2, TNF, PPP2R1A, RPS6KB1, GDF7, TP63, HSP90AA1, CDK14, ONECUT1, GADD45A, RAC1, LMO2, PTCH2, RARA, INSR, CD81,
ITGB3, BTK, POMK, PRKACB, TGFB1, PRKD1, NEK6, SHC3, MAP3K14, HDAC1, DMPK, HIPK2, HSPA5, PCDH9, SPTBN1, HEPACAM2, VEGFA, ID2, HNF4A, SPDYA, PSMD4, INPP5D, LRP2, CTNNB1, THBS1,
TNKS, PRKAG2, SNX1, GNA13, LIMK1, LEF1, RERG, AP2A1, FANCA, NCOA3, GRB2, MAP2K5, CDK1, SMAD6, CDK5R2, NPPA, MAP3K20, TSC1, TSPAN3, MYH9, MAP2K7, RB1, LY6E, CDC7, CDKL5,
HIPK1, BMPR1A, TRPM7, EIF2AK2, TCF3, MAPK8, PTK2, STAT5A, CSK, CDH4
